Organism: Xenopus tropicalis
Source: Alliance of Genome Resources disease annotations
Evidence codes: IEA electronic annotation

Associated genes (1):
- jag2 (jagged 2): implicated via orthology, IEA based on JAG2 (Hsa)

Disease: autosomal recessive limb-girdle muscular dystrophy type 27
An autosomal recessive limb-girdle muscular dystrophy characterized by progressive muscle weakness primarily affecting the lower limbs and resulting in walking difficulty or loss of ambulation that has material basis in homozygous or compound heterozygous mutation in the JAG2 gene on chromosome 14q32.
Identifier: DOID:0061133
Synonyms: LGMDR27; MUSCULAR DYSTROPHY, LIMB-GIRDLE, AUTOSOMAL RECESSIVE 27
Parent terms: is a autosomal recessive limb-girdle muscular dystrophy
